Phenotype: polyploidy: increased
Species: Saccharomyces cerevisiae S288C
Database: Saccharomyces Genome Database phenotype annotations
Description: The gain of an entire set or sets of chromosomes beyond the usual complement.

Genes whose perturbation gives this phenotype (17):
- MPS3 (Mps3p): conditional, classical genetics, permissive temperature (23°C), increase-in-ploidy (IPL) mutant resulting from spontaneous diploidization; occurs immediately upon g PMID:12486115; conditional, classical genetics, permissive temperature (23°C), increase-in-ploidy (IPL) mutant resulting from spontaneous diploidization PMID:16923827; conditional, classical genetics, permissive temperature (23°C), increase-in-ploidy (IPL) mutant resulting from spontaneous diploidization when present in multiple c PMID:16923827; 2 more
- INO80 (chromatin-remodeling ATPase INO80): null, classical genetics, rapid increase in ploidy over time resulting from a full genome duplication PMID:23207916
- NBP1 (Nbp1p): conditional, classical genetics, permissive temperature (23°C), increase-in-ploidy (IPL) mutant resulting from spontaneous diploidization PMID:21785410; conditional, classical genetics, permissive temperature (23°C), increase-in-ploidy (IPL) mutant due to spontaneous diploidization; not suppressed by a single extra  PMID:33332348
- BEM2 (GTPase-activating protein BEM2): conditional, classical genetics, elevated temperature (37°C), large unbudded arrest; some cells increase in ploidy while others become aploid; assayed by gain of  PMID:8293973
- BFR1 (Bfr1p): null, classical genetics, culture contains both haploid (1N and 2N) as well as diploid (4N) cells PMID:8913743; null, homozygous diploid, culture contains both diploid (2N and 4N) as well as tetraploid (4N) cells PMID:8913743
- CDC31 (centrin): conditional, classical genetics, elevated temperature (30°C), spontaneous diploidization in 95% of cells due to endomitotic events PMID:7028565; conditional, classical genetics, permissive temperature (23°C), increase-in-ploidy (IPL) mutant due to spontaneous diploidization; undergoes autopolyploidy, with tw PMID:33332348
- KAP123 (karyopherin KAP123): null, classical genetics, increase-in-ploidy (IPL) mutant resulting from spontaneous diploidization; further increase in the q PMID:19761543
- IPL1 (aurora kinase): conditional, classical genetics, elevated temperature (37°C), increased ploidy, assayed by gain of chromosome II and III, followed by mating and sporulation tests PMID:8293973; conditional, classical genetics, elevated temperature (37°C), increased ploidy in some cells, while others gained extra copies of chromosome II and III (aneuploid PMID:8293973
- MOB1 (Mob1p): conditional, classical genetics, permissive temperature (25°C), complete increase in ploidy, as cells diploidize PMID:9436989
- ESP1 (separase): conditional, classical genetics, elevated temperature (36°C), increased polyploidization as determined by colony color assay and FACs analysis; many appear to be  PMID:3072479
- MPS1 (serine/threonine/tyrosine protein kinase MPS1): conditional, homozygous diploid, elevated temperature (36°C), large majority of cells with increased DNA content, consistent with a chromosome segregation defect PMID:1869587
- NDC1 (Ndc1p): conditional, classical genetics, reduced temperature (13°C), generation of both aploid and diploid cells due to asymmetric segregation of the nucleus PMID:3510081
- KAR1 (Kar1p): conditional, classical genetics, elevated temperature (36°C), DNA content four times that of a wt haploid control PMID:3030557; conditional, classical genetics, permissive temperature (23°C), increase-in-ploidy (IPL) mutant due to spontaneous diploidization; partially suppressed by a single  PMID:33332348
- BIR1 (survivin): null, heterozygous diploid, accumulation of >4 N DNA content PMID:10702224
- MPS2 (Mps2p): conditional, homozygous diploid, elevated temperature (36°C), accumulation of cells with increased DNA content, consistent with a chromosome segregation defect PMID:1869587; conditional, classical genetics, permissive temperature (23°C), increase-in-ploidy (IPL) mutant resulting from spontaneous diploidization PMID:16923827; conditional, classical genetics, permissive temperature (23°C), increase-in-ploidy (IPL) mutant due to spontaneous diploidization; not suppressed by a single extra  PMID:33332348; 1 more
- IES6 (Ies6p): null, classical genetics, rapid increase in ploidy over time (fully diploid within 30 generations) resulting from a full genom PMID:23207916
- BBP1 (Bbp1p): overexpression, classical genetics, overexpression at lower levels (ADHp) increases the proportion of cells with 4N and 8N DNA content PMID:8913743
